positive regulation of ubiquitin-dependent endocytosis
Mus musculus, Gene Ontology annotations

Any process that activates or increases the frequency, rate or extent of ubiquitin-dependent endocytosis.

Identifier: GO:2000397
Synonyms: positive regulation of ubiquitin-mediated endocytosis
Parent terms: is a positive regulation of endocytosis; is a positive regulation of protein transport; is a regulation of ubiquitin-dependent endocytosis
Regulates: positively regulates ubiquitin-dependent endocytosis
Aspect: biological process
Evidence codes: IEA electronic annotation; IMP mutant phenotype; ISO sequence orthology

Genes annotated directly (2):
- Tsg101 (tumor susceptibility gene 101): involved in, IMP (has input UniProtKB:P01133) PMID:11916981
- Vps28 (vacuolar protein sorting 28): involved in, IEA; ISO
